Organism: Mus musculus
Source: Enrichr library Allen Brain Atlas 10x scRNA 2021
Set type: marker genes of a cell type
Resource: https://portal.brain-map.org/

Up-regulated or higher (27):
Daam1 Pcdh11x Lipa Ptprr Retreg1 Fam3c Sema6a Syndig1l Asxl3 Fez1 Bcl9 Unc13c Mcc Lrrc3b Frmd4b Tmtc4 Asphd2 Fmn1 Arhgap6 Adcyap1r1 Cfap20dc Pou3f3 Igsf3 Akap5 Dock7
Gm28175 Cpne5

Down-regulated or lower (20):
- B3galt1 (UDP-Gal:betaGlcNAc beta 1,3-galactosyltransferase, polypeptide 1)
- Olfm1 (olfactomedin 1)
- Unc5c (unc-5 netrin receptor C)
- Marchf1 (membrane associated ring-CH-type finger 1)
- Csmd3 (CUB and Sushi multiple domains 3)
- Sox5 (SRY (sex determining region Y)-box 5)
- Lingo2 (leucine rich repeat and Ig domain containing 2)
- Kcnh7 (potassium voltage-gated channel, subfamily H (eag-related), member 7)
- Atp8a1 (ATPase phospholipid transporting 8A1)
- Arpp21 (cyclic AMP-regulated phosphoprotein, 21)
- Cacna2d1 (calcium channel, voltage-dependent, alpha2/delta subunit 1)
- Gabra1 (gamma-aminobutyric acid type A receptor subunit alpha 1)
- Msra (methionine sulfoxide reductase A)
- Ncam2 (neural cell adhesion molecule 2)
- Fry (FRY microtubule binding protein)
- Lrrc4c (leucine rich repeat containing 4C)
- Lrp1b (low density lipoprotein-related protein 1B)
- Khdrbs3 (KH domain containing, RNA binding, signal transduction associated 3)
- Gabrb1 (gamma-aminobutyric acid type A receptor subunit beta 1)
- Hcn1 (hyperpolarization activated cyclic nucleotide gated potassium channel 1)

Gene set: Mouse 91 Sst
